# regulation of transcription regulatory region dna binding

Organism: Homo sapiens
Source: Harmonizome dataset GO Biological Process Annotations
Set type: biological process
Association: gene-biological process associations from curated gene annotations
Measurement: association by literature curation

Any process that modulates the frequency, rate or extent of transcription regulatory region DNA binding. (Gene Ontology, GO_2000677)

Genes (26):
ANKRD33, DDIT3, DOT1L, GATA1, GATA3, HAND1, HAND2, HEY1, HEY2, HMGA2, LHX2, MAD2L2, MSX1, MSX2, NEUROD1, PARK7, PARP1, PER2, PPARA, SIN3A, SOX11, SRI, TGFB1, TRAF6, TWIST1,
ZNF675

Link: http://amigo.geneontology.org/amigo/term/GO:2000677
